sialidosis
Homo sapiens, GenCC gene-disease validity submissions

Identifier: MONDO:0017734

Genes (1):
- NEU1 (neuraminidase 1): definitive (autosomal recessive, ClinGen) PMID:8985184 PMID:9054950
